MYOTONIC DYSTROPHY 1
Homo sapiens, DisGeNET, all sources

UMLS: C3250443
Class: Disease or Syndrome

Score 0.3 or more (2):
- DMPK (DM1 protein kinase)
- MBNL1 (muscleblind like splicing regulator 1)

Score below 0.1, mostly text-mined (176):
CELF1 IFIH1 ERBB2 INSR MBNL2 SIX5 ALB IL6 APOC2 CAT CLCN1 CCR5 NKX2-5 DMD ERBB3 ESR1 IFNA1 IFNA13 IGF1 IL10 PTH SLC2A1 TNF TNNI3 CNBP
LDB3 MIR206 ACTB ADA AGER AIC ALPP AMH ANGPT2 APOA1 APOB APOE ATHS ATP2A1 ATP2A2 AVP BRCA1 BUB1 CAD CASP3 CAV1 CD19 CEBPA CEBPB CHI3L1
CKM CRP CST3 CTLA4 CTSD ACE DDX6 FN1 GAD2 MSTN GEM GH1 GSK3B HAS2 HCRT HFE HGF HLA-B MNX1 HLA-DQA1 HLA-DQB1 HLA-DRB4 HNRNPC HNRNPH1 HNRNPH2
HP HSPD1 IFNG IGFBP5 IL4 IL17A KCNQ1 KIR3DL1 SMAD3 MAL MMP2 MMP9 MSH3 MUC1 MYC NPPB ROR1 TNFRSF11B OXA1L POU2F1 PRKAA1 PRKAA2 PRKAB1 PRKCA PRKCB
PSMB8 PTCH1 MOK BRD2 RYR1 SCN5A CCL2 CCL21 SLC6A3 SLC22A1 SLPI TRIM21 TAC3 TRBV20OR9-2 TERT TG TGFB1 TGM2 TH TIMP2 TIMP3 TJP1 VEGFA XPO1 CXCR4
FZD5 FZD3 BECN1 TNFRSF25 TNFRSF10A TRIM24 KLF4 ADIPOQ SOCS5 MVP HNRNPDL DGCR2 ABCB6 LILRB2 CCT2 CTCF NEK6 CCL27 LILRB1 MORF4L1 PUF60 SPEN ZNF609 NBEAL2 SYNE1
SIRT1 CABIN1 DIANPH ATRNL1 FGF21 PDLIM3 REM1 CD274 TLR7 SIRT6 TRIM33 MPC1 ASB2 RBFOX1 NAT10 MYH14 ASRGL1 RSPH6A PRRT2 RMI2 TADA1 TMEM119 MIR126 MIR130A MIR27B
MIR29C
